H3K27me3 bronchial epithelial cell hg19
Homo sapiens, Enrichr library ENCODE Histone Modifications 2015

Set type: genes marked by a histone modification in a cell type, from ChIP-seq
Resource: http://genome.ucsc.edu/ENCODE/downloads.html

Genes (2081):
ABCA17P, ABCA3, ABCC8, ABCG4, ABHD1, ABHD12B, ABO, ACAN, ACHE, ACOXL, ACSBG1, ACSS3, ACTA1, ACTC1, ACTL6B, ACTN2, ACVRL1, ADAM11, ADAM19, ADAM22, ADAM23, ADAM33, ADAMTS10, ADAMTS12, ADAMTS14,
ADAMTS16, ADAMTS2, ADAMTS20, ADAMTS5, ADAMTS8, ADAMTSL3, ADAP2, ADARB2, ADCY1, ADCY2, ADCY8, ADCYAP1, ADCYAP1R1, ADD2, ADGRA1, ADGRA2, ADGRB3, ADGRD1, ADGRD2, ADGRG2, ADORA2A, ADORA2A-AS1, ADRA1A, ADRA2A, ADRA2C,
ADRB1, ADRB3, AFF2, AGAP2, AHSP, AIF1L, AJAP1, AK5, AKAIN1, ALDH1A2, ALK, ALKAL1, ALKAL2, ALOX15, ALOX5, ALPL, ALX1, ALX3, ALX4, AMER2, AMER3, AMH, AMIGO1, AMN, AMPH,
ANKRD19P, ANKRD27, ANKRD30BL, ANKRD34B, ANKRD34C, ANKRD36BP2, ANKRD55, ANKRD63, ANKS1B, ANO1, ANO2, ANO3, ANO5, ANO7, ANPEP, APBA1, APC2, APCDD1, APCDD1L, AQP4, AQP4-AS1, AQP5, AR, ARHGAP20, ARHGAP6,
ARHGAP9, ARHGDIG, ARHGEF7, ARID3C, ARL5C, ARMH4, ARNT2, ARVCF, ARX, ASCL1, ASCL4, ASIC1, ASIC4, ASPNAT, ASRGL1, ASTN1, ASTN2, ASXL3, ATCAY, ATOH1, ATOH8, ATP10A, ATP12A, ATP1A3, ATP1B2,
ATP2A3, ATP2B2, ATP6V1C2, ATP7B, ATP8A2, ATRNL1, ATXN7L2, ATXN8OS, AUTS2, AVP, AVPR1A, AVPR1B, B3GALT5-AS1, B3GAT1, B4GALNT1, B4GALNT4, BAALC, BAALC-AS2, BAIAP3, BAMBI, BARHL1, BARHL2, BARX1, BATF3, BCAN,
BCL2, BCL6B, BDNF, BEAN1, BEGAIN, BEND4, BEND5, BHLHA9, BHLHE22, BHLHE41, BHMT, BICDL2, BLVRB, BMP1, BMP3, BMP4, BMP6, BMP7, BMP8A, BMP8B, BNC2, BOLL, BRINP1, BRINP2, BRINP3,
BRSK1, BRSK2, BSN, BSN-DT, BSPRY, BSX, BTN1A1, C10orf71, C11orf87, C11orf96, C14orf132, C16orf89, C1orf115, C1orf87, C1orf94, C1QL1, C1QL2, C1QL3, C1QL4, C1QTNF4, C1R, C20orf203, C2CD4B, C2CD4C, C2orf72,
C3orf36, C3orf70, C3orf80, C5orf52, C8orf33, C8orf34, C9orf152, CA10, CA4, CA7, CA8, CABP1, CABP7, CACNA1A, CACNA1B, CACNA1C, CACNA1D, CACNA1E, CACNA1G, CACNA1H, CACNA2D3, CACNB2, CACNB4, CACNG4, CACNG6,
CADM2, CADM3, CADM4, CADPS, CALB1, CALCA, CALCB, CALCR, CALHM6, CALY, CAMK1G, CAMK2B, CAMKV, CARMIL2, CASC15, CASR, CATSPERZ, CBLN1, CBLN2, CBLN4, CBX4, CBX7, CCDC110, CCDC136, CCDC140,
CCDC177, CCDC178, CCDC180, CCDC184, CCDC185, CCDC63, CCDC85A, CCK, CCKAR, CCKBR, CD200, CD34, CD38, CD48, CD7, CD70, CD83, CDH2, CDH22, CDH23, CDH7, CDH8, CDHR1, CDK15, CDK5R2,
CDKN2A-AS1, CDO1, CDX1, CDX2, CDX4, CELF3, CELF4, CERS1, CERS4, CFAP276, CFAP90, CFAP97D1, CGNL1, CGREF1, CH25H, CHAD, CHAT, CHD5, CHDH, CHGB, CHL1, CHN1, CHN2, CHP2, CHRD,
CHRDL2, CHRM1, CHRM2, CHRM4, CHRNA2, CHRNA3, CHRNA7, CHRNB2, CHST1, CHST13, CHST6, CHST8, CHSY3, CIDEA, CILP2, CIMIP2C, CITED1, CLDN11, CLDN4, CLDN5, CLDN9, CLEC14A, CLEC2L, CLEC4GP1, CLIC6,
CLRN2, CLSTN2, CLVS2, CMKLR2, CMPK2, CMTM2, CNFN, CNGA3, CNIH3, CNKSR2, CNMD, CNN1, CNNM1, CNPY1, CNR1, CNRIP1, CNTFR, CNTN4, CNTN5, CNTNAP5, COCH, COL11A1, COL12A1, COL14A1, COL15A1,
COL19A1, COL1A1, COL21A1, COL24A1, COL25A1, COL2A1, COL4A3, COL4A4, COL5A1, COL6A5, COL9A2, COL9A3, COLEC12, COLGALT2, COMP, COX4I2, CPAMD8, CPEB1, CPED1, CPLX1, CPLX3, CPN1, CPNE4, CPNE5, CPNE7,
CPVL, CPXM1, CPXM2, CPZ, CR1, CR2, CRABP1, CRACDL, CREB3L1, CRH, CRHBP, CRISPLD2, CRLF1, CRMP1, CRTAC1, CRX, CRY2, CRYBA2, CSDC2, CSF3R, CSMD1, CSMD2, CSMD3, CSPG5, CTNND2,
CTXN2, CWH43, CXCL12, CXCL14, CXCR4, CYFIP2, CYP1A1, CYP1B1, CYP24A1, CYP26A1, CYP26B1, CYP26C1, CYP2E1, CYP4Z1, CYTIP, DAAM2, DAB1, DACH1, DACH2, DACT1, DACT2, DACT3, DAPK1, DAPK2, DBNDD1,
DBX1, DBX2, DCC, DCHS1, DCHS2, DCLK1, DCLK2, DCSTAMP, DDIT4L, DDX25, DEUP1, DGKG, DGKI, DGKK, DGKZ, DHH, DIO3, DIPK1B, DIPK1C, DIRAS1, DIRAS2, DKK2, DLG3, DLGAP1, DLK1,
DLL4, DLX1, DLX4, DLX5, DMRT1, DMRT3, DMRTA2, DNAH2, DNAI2, DNAJC22, DNASE1L2, DNER, DNMT3B, DOC2A, DOC2GP, DOCK10, DOCK11, DOCK2, DOCK3, DOK5, DOK6, DPF1, DPP4, DPYS, DPYSL2,
DPYSL4, DPYSL5, DRAXIN, DRC5, DRD2, DRD4, DRD5, DSCAML1, DTX1, DUOX2, DUOXA2, DUSP15, DUSP26, DUSP3, DYNLT5, EBF1, EBF2, EBF3, EBF4, ECEL1, ECEL1P2, ECRG4, EDIL3, EFCC1, EFNA2,
EFNA3, EFNB3, EFR3B, EGFEM1P, EGFL6, EGFLAM, EGR2, EGR3, EGR4, EIF4E1B, EIF4E3, ELAPOR1, ELAPOR2, ELAVL2, ELAVL3, ELMO1, ELMOD1, ELN, ELOVL2, EMID1, EMILIN2, EMILIN3, EML5, EML6, EMX1,
EMX2, EMX2OS, EN2, ENTREP2, EOMES, EPDR1, EPHA10, EPHA3, EPHA4, EPHA5, EPHA6, EPHA7, EPHA8, EPHB1, EPHX3, EPO, EPX, ERBB4, ERICH3, ERICH5, ERN2, ESAM, ESM1, ESRRG, ESX1,
ESYT3, ETNPPL, EVX1, F13A1, FA2H, FADS6, FAM110B, FAM120A2P, FAM124A, FAM131B, FAM13C, FAM162B, FAM163A, FAM174B, FAM181B, FAM184B, FAM3B, FAM43B, FAM47E-STBD1, FAM78B, FAM81A, FBLL1, FBLN5, FBN1, FBN3,
FBP1, FBXL15, FBXL16, FBXL21P, FBXO39, FERD3L, FEV, FEZF1, FEZF2, FFAR4, FGF1, FGF10, FGF14, FGF17, FGF18, FGF19, FGF2, FGF20, FGF3, FGF4, FIGLA, FLJ16779, FLJ22184, FLJ32063, FLJ43390,
FLNC, FLT1, FLT3, FLT4, FMN2, FMO1, FNDC1, FNDC5, FOXA3, FOXB1, FOXB2, FOXC2, FOXD1, FOXD3, FOXE1, FOXE3, FOXF2, FOXG1, FOXI2, FOXI3, FOXL2NB, FOXN4, FREM1, FREM2, FREM3,
FRMD3, FRMPD1, FRZB, FSCN2, FSTL4, FUCA1, FUT9, FXYD6, FXYD6-FXYD2, FXYD7, FZD10, FZD10-AS1, GAB3, GABRA2, GABRA4, GABRA5, GABRB2, GABRD, GABRQ, GAD1, GAD2, GADL1, GAL, GALNT10, GALNT13,
GALNT15, GALNT16, GALNTL6, GALR1, GALR2, GALR3, GAP43, GAPDHS, GAREM2, GAS2, GASK1A, GATA2, GATA5, GATA6, GATM, GBX1, GBX2, GCGR, GCM2, GDF1, GDF6, GDF7, GDNF, GDPD5, GFI1,
GFPT2, GFRA1, GFRA2, GFRA4, GGT7, GHRH, GHSR, GIMAP8, GIPC2, GJA3, GJA4, GJC1, GJD2, GLDC, GLDN, GLIPR2, GLP1R, GLS2, GMNC, GNA14, GNAO1, GNAO1-AS1, GNAZ, GNG4, GNG7,
GNG8, GP5, GPC3, GPC5, GPC6, GPD1, GPM6A, GPNMB, GPR101, GPR12, GPR149, GPR158, GPR162, GPR179, GPR25, GPR27, GPR37L1, GPR4, GPR50, GPR6, GPR62, GPR63, GPR83, GPR88, GPRC5B,
GPRIN2, GPRIN3, GREM1, GREM2, GRIA1, GRIA2, GRIA4, GRID1, GRID2, GRIK1, GRIK1-AS1, GRIK2, GRIK3, GRIK5, GRIN1, GRIN2A, GRIN2B, GRIN2C, GRIN2D, GRIN3A, GRIN3B, GRM1, GRM2, GRM3, GRM7,
GRM8, GRP, GSC, GSC2, GSG1L, GSX1, GSX2, GUCY1A1, GUCY1A2, GUCY2D, HAAO, HAMP, HAND1, HAND2, HAND2-AS1, HAP1, HAPLN1, HAPLN4, HAS1, HAS2, HAS2-AS1, HBA1, HBM, HCK, HCN1,
HCN4, HCRTR1, HCRTR2, HDAC5, HDAC9, HDC, HECW1, HECW2, HELT, HERC5, HES3, HES6, HES7, HHIP, HJV, HLF, HLX, HMGA1P7, HMX2, HMX3, HNF1B, HNF4A, HOTTIP, HOXB13, HOXB2,
HOXD1, HOXD3, HPCA, HPSE2, HRH3, HRK, HS3ST3A1, HS3ST4, HS3ST6, HS6ST3, HSD11B2, HSF4, HSPA2, HTR1A, HTR1B, HTR1E, HTR2C, HTR6, HTRA3, HUNK, ID4, IFITM5, IFNA14, IFNA2, IFNA22P,
IFNA5, IFNA6, IFNB1, IGDCC3, IGDCC4, IGF2, IGF2BP3, IGFBP3, IGFBP5, IGFL4, IGSF21, IHH, IKZF1, IKZF3, IL10, IL10RA, IL17C, IL17RB, IL17REL, IL1R2, IL1RAPL2, ILDR2, INA, INPP4B, INPP5J,
INSM1, INSM2, INSR, INSYN1, INTS4P1, IQGAP2, IQSEC1, IQSEC2, IRF4, IRF8, IRS4, IRX4, ISL2, ISLR, ISLR2, ISM2, ITGA8, ITGA9, ITGAL, ITGB3, ITIH5, ITPKA, ITPRIPL1, IVL, JAM2,
JAM3, JPH3, JPH4, KAAG1, KANK4, KAZN, KBTBD11, KCNA1, KCNA3, KCNA4, KCNA7, KCNB2, KCNC1, KCNC2, KCNC3, KCND2, KCNE3, KCNE4, KCNF1, KCNG1, KCNG3, KCNG4, KCNH1, KCNH2, KCNH3,
KCNH4, KCNH7, KCNH8, KCNIP3, KCNJ10, KCNJ3, KCNJ4, KCNJ6, KCNJ8, KCNJ9, KCNK10, KCNK12, KCNK13, KCNK15, KCNK17, KCNK3, KCNK5, KCNK9, KCNMB4, KCNN1, KCNN2, KCNN3, KCNQ1DN, KCNQ2, KCNQ3,
KCNS2, KCNS3, KCNV1, KCP, KCTD8, KDR, KEL, KHDRBS2, KIAA1217, KIAA1549, KIAA1755, KIF1A, KIF25, KIF26A, KIF5A, KIF5C, KIRREL2, KIRREL3, KIRREL3-AS3, KISS1R, KIT, KL, KLF14, KLHL1, KLHL14,
KLHL32, KLHL33, KLHL35, KLHL40, KLK4, KLRG2, KNDC1, KRT18P55, KRT222, KRT72, KRTAP5-5, KSR2, L1TD1, L3MBTL4, LAMA1, LAMC3, LAMP5, LBX1-AS1, LCE3A, LCE6A, LCN10, LCNL1, LDLRAD4, LEF1, LGI2,
LGI3, LGR5, LGR6, LHCGR, LHFPL3, LHFPL4, LHX1, LHX3, LHX4, LHX5, LHX6, LHX8, LHX9, LIMCH1, LIN28A, LIN28B, LIN7A, LINC00092, LINC00273, LINC00466, LINC00473, LINC01551, LINC02381, LINGO1, LKAAEAR1,
LMF1, LMO1, LMOD1, LMTK1, LMTK3, LMX1A, LOC100126784, LOC100127983, LOC100128811, LOC100129269, LOC100129620, LOC100129662, LOC100130148, LOC100130155, LOC100130417, LOC100131176, LOC100132146, LOC100132891, LOC100144602, LOC100190938, LOC100192378, LOC100287216, LOC100287482, LOC100287792, LOC100287846,
LOC100288524, LOC100499484, LOC100505483, LOC100506068, LOC100506409, LOC100506421, LOC100506779, LOC100507043, LOC100507050, LOC100507055, LOC100507218, LOC100507410, LOC100507421, LOC100628307, LOC145663, LOC145845, LOC146513, LOC149773, LOC154860, LOC157627, LOC200726, LOC253573, LOC253962, LOC254099, LOC255167,
LOC255480, LOC283392, LOC283731, LOC283856, LOC284395, LOC284801, LOC285084, LOC285547, LOC285548, LOC286002, LOC286189, LOC339166, LOC386597, LOC389023, LOC389033, LOC400456, LOC400548, LOC400550, LOC401022, LOC401074, LOC401463, LOC402160, LOC439949, LOC440131, LOC440461,
LOC440896, LOC440925, LOC441177, LOC641518, LOC643923, LOC645206, LOC646576, LOC653486, LOC728012, LOC729911, LONRF2, LONRF3, LPL, LRAT, LRFN2, LRFN5, LRP1B, LRP2, LRRC10B, LRRC25, LRRC26, LRRC32, LRRC38, LRRC3B, LRRC4B,
LRRC71, LRRC75A, LRRFIP1, LRRN1, LRRN2, LRRTM1, LRTM2, LSAMP, LTF, LTK, LUZP2, LVRN, LYSMD2, MACF1, MAD2L2, MADCAM1, MAL, MAN1A1, MAN1C1, MAP1A, MAP1B, MAP6, MAPK4, MAPK8IP2, MAPRE2,
MARCHF1, MARCHF11, MARK2P9, MASP1, MAST1, MAST3, MAST4, MATK, MCF2L, MCF2L-AS1, MCF2L2, MCHR1, MCHR2, MCOLN2, MCTP1, MDGA1, MDGA2, MEDAG, MEGF10, MEGF11, MEGF6, MEIOC, MEIS3, MEOX2, METRNL,
METTL24, MGA, MGARP, MGAT3, MGC12916, MGC45800, MIAT, MINAR1, MIOX, MIR1179, MIR124-1, MIR124-2, MIR1247, MIR1253, MIR1257, MIR1258, MIR129-2, MIR137, MIR2276, MIR2682, MIR3131, MIR3185, MIR3621, MIR3648-1, MIR3663,
MIR3665, MIR3687, MIR4281, MIR4314, MIR4321, MIR4488, MIR4526, MIR4787, MIR4792, MIR4793, MIR618, MIR663A, MIR663B, MIR9-1, MIR9-2, MIR9-2HG, MIR9-3, MKX, MLNR, MLXIPL, MMD2, MME, MMP11, MMP16, MMP23B,
MMP24, MMP25, MOGAT1, MOGAT2, MOGAT3, MOS, MOXD1, MPL, MPPED1, MPPED2, MRAS, MSC, MSI1, MSMB, MSX1, MSX2, MSX2P1, MT1A, MT1B, MT1G, MT1H, MT1JP, MT1M, MT3, MT4,
MTCL3, MTMR7, MTNR1B, MYCL, MYCN, MYCNOS, MYF6, MYH11, MYO15B, MYO3A, MYOCD, MYOD1, MYRF, MYRIP, NAALAD2, NALF1, NAT16, NBEA, NBPF1, NCALD, NCAM1, NCAM2, NCAN, NCCRP1, NCMAP,
NDNF, NDRG2, NECAB1, NEFH, NEFL, NEFM, NEGR1, NELL1, NES, NETO1, NEURL1, NEUROD1, NEUROD2, NEUROG1, NEUROG2, NEUROG3, NFAM1, NFATC2, NFE2, NGB, NHERF4, NHLH2, NHSL2, NICOL1, NID1,
NID2, NIM1K, NINJ2, NKAIN1, NKAIN2, NKAIN3, NKAIN4, NKD2, NKX1-2, NKX2-3, NKX2-4, NKX2-5, NKX2-6, NKX3-2, NKX6-1, NLRP6, NMBR, NMNAT2, NMRK2, NMU, NMUR1, NODAL, NOL4, NOS1, NOS1AP,
NOTO, NOTUM, NOVA1, NOVA2, NOXO1, NPAS1, NPAS3, NPAS4, NPBWR1, NPFFR1, NPHS2, NPNT, NPPB, NPPC, NPR1, NPTXR, NPW, NPY, NPY1R, NPY2R, NPY4R, NPY5R, NR2E1, NRCAM, NRG1,
NRG2, NRG3, NRIP3, NRN1, NRROS, NRXN1, NSUN7, NT5C1A, NTF3, NTM, NTN1, NTRK3, NUP210, NUP210P1, NWD2, NXPH1, NXPH2, NXPH4, OCA2, OLFM2, OLIG2, OLIG3, ONECUT2, ONECUT3, OPRK1,
OSBP2, OSR1, OSR2, OTOP1, OTOP2, OTOP3, OTP, OTX2, OTX2-AS1, OXGR1, OXR1, OXT, P2RX2, P2RY6, PABPC4L, PADI2, PALM, PALM2AKAP2, PANX3, PAPLN, PAPPA, PAQR5, PAQR9, PARM1, PAX3,
PAX4, PAX5, PCDH10, PCDH17, PCDH18, PCDH19, PCDH8, PCDHAC1, PCDHB1, PCDHGA10, PCDHGA11, PCDHGA5, PCDHGB3, PCSK1, PCSK2, PDE10A, PDE1C, PDE2A, PDE3A, PDE3B, PDE4B, PDE4DIP, PDE8B, PDE9A, PDGFB,
PDGFRA, PDGFRL, PDIA2, PDK4, PDLIM3, PDX1, PDZD4, PDZRN3, PDZRN4, PENK, PEPD, PERM1, PEX5L, PGA3, PGCKA1, PGGHG, PGLYRP4, PGR, PHACTR1, PHACTR3, PHF24, PHOX2A, PHOX2B, PHYHIP, PI3,
PIANP, PIK3AP1, PIK3CD, PIP5K1B, PITX3, PKD2L1, PKDCC, PKHD1L1, PKN1, PLA2G3, PLA2G7, PLAAT5, PLAC9, PLAGL1, PLCB1, PLCG2, PLCL1, PLCXD3, PLD5, PLEKHD1, PLK5, PLLP, PLPP4, PLPPR1, PLPPR4,
PLPPR5, PLXDC1, PLXDC2, PLXNA4, PMP22, PNMA2, PNMA3, PNMT, PNOC, PNPLA5, PODN, PODXL, PODXL2, POMC, PON1, POPDC1, POPDC1-AS1, POU3F1, POU3F2, POU3F3, POU4F1, POU4F2, POU4F3, PP12613, PPFIA2,
PPM1E, PPM1H, PPM1L, PPP1R16B, PPP1R1A, PPP1R36, PPP1R3G, PPP1R9A, PPP2R2C, PRAC2, PRDM12, PRDM13, PRDM14, PRDM16-DT, PRDM6, PRECSIT, PREX2, PRKAA2, PRKAG2, PRKAR2B, PRKCB, PRKCG, PRKCQ, PRKG1, PRLHR,
PRLR, PRMT8, PRND, PROK2, PROKR1, PROKR2, PROM1, PROX1, PROX2, PRPH, PRR15L, PRR16, PRR18, PRR29, PRR35, PRR5, PRRT2, PRRX1, PRRX2, PRSS33, PRTG, PRUNE2, PSD, PSD2, PSMA1,
PTCHD1, PTCHD3, PTCHD4, PTF1A, PTGDR, PTGER2, PTGER3, PTGIS, PTH2, PTH2R, PTPN5, PTPRD, PTPRN, PTPRN2, PTPRO, PTPRR, PTPRS, PTPRT, PTX3, PURG, PVALEF, PYDC1, PYGO1, PZP2P, QRFPR,
RAB11FIP4, RAB15, RAB39A, RAB3IL1, RAB6B, RAI2, RALYL, RAMP2, RAMP3, RAP1GAP, RARB, RARRES2, RASGEF1A, RASGEF1C, RASGRF1, RASGRF2, RASGRP1, RASGRP2, RASL10A, RASL12, RAX, RBM20, RBP4, RBPJL, RBPMS2,
RCAN2, REEP1, RELN, REM1, RESP18, RET, RETN, RFX4, RFX6, RGCC, RGMA, RGS11, RGS7, RGS7BP, RGS8, RGS9, RGS9BP, RHBDL3, RIC3, RIIAD1, RIMS1, RIMS4, RIPOR2, RLN3, RNF126P1,
RNF144A, RNF150, RNF157, RNF175, RNF182, RNF186, ROBO1, ROBO2, ROBO3, ROPN1B, ROR2, RORA, RORB, RPP25, RPRM, RPRML, RPS6KA2, RRAGD, RRBP1, RSPO1, RSPO2, RSPO3, RSPO4, RSRC1, RTBDN,
RTL5, RTN1, RTN4RL2, RUBCNL, RUNX1T1, RXFP3, RXRG, RYR1, RYR2, RYR3, S1PR1, SALL1, SALL2, SALL3, SALL4, SAMD11, SARM1, SATB1, SATB2, SCAMP5, SCARF2, SCGB1C1, SCGB3A1, SCML2, SCML4,
SCN1B, SCN5A, SCN8A, SCNN1B, SCNN1G, SCRT1, SCTR, SCUBE1, SCUBE2, SCUBE3, SDK1, SEC14L3, SELENOV, SEMA6A, SEMA6C, SEMA6D, SEPTIN3, SERTM1, SEZ6L, SFMBT2, SFRP1, SFRP2, SFRP4, SFRP5, SFTPC,
SGCZ, SGPP2, SH3GL2, SH3RF3, SHC2, SHC3, SHC4, SHD, SHE, SHH, SHISA2, SHISA3, SHISA4, SHISA6, SHISA7, SHISA8, SHISA9, SHISAL2A, SHISAL2B, SHOX2, SIAH3, SIX6, SKAP1, SKAP2, SKOR1,
SLAIN1, SLC10A4, SLC15A1, SLC16A10, SLC16A12, SLC16A8, SLC16A9, SLC17A6, SLC17A7, SLC18A2, SLC18A3, SLC1A1, SLC1A2, SLC22A16, SLC22A17, SLC22A31, SLC24A2, SLC24A3, SLC24A4, SLC26A10P, SLC26A4, SLC26A5, SLC26A9, SLC27A2, SLC27A6,
SLC30A10, SLC30A2, SLC30A3, SLC32A1, SLC34A2, SLC35D3, SLC35F1, SLC35F4, SLC38A3, SLC38A8, SLC46A2, SLC47A1, SLC4A10, SLC4A8, SLC51A, SLC52A1, SLC5A1, SLC5A10, SLC5A5, SLC5A7, SLC5A8, SLC60A1, SLC6A1, SLC6A2, SLC6A20,
SLC6A3, SLC6A4, SLC6A5, SLC6A7, SLC7A10, SLC7A14, SLC9A2, SLC9A3, SLCO2A1, SLCO4A1, SLCO5A1, SLFN12L, SLIT1, SLIT2, SLITRK1, SLITRK3, SLITRK5, SMAD9, SMIM24, SMIM43, SMOC2, SMPD3, SMTNL2, SNAI1, SNAP91,
SNCAIP, SNCB, SNED1, SNTA1, SNTB1, SNTG1, SNTG2, SNX16, SNX32, SORBS2, SORBS3, SORCS1, SORCS2, SORCS3, SOWAHA, SOX11, SOX14, SOX17, SOX21, SOX3, SOX5, SOX8, SP5, SP6, SP7,
SP8, SP9, SPAG6, SPATA13, SPATA9, SPATS1, SPHKAP, SPIB, SPNS2, SPOCK2, SPON1, SPRR2G, SPSB4, SPTBN4, SPZ1, SRD5A2, SRRM4, SRSF12, SRY, SSTR1, SSTR2, SSTR3, SSTR4, ST14, ST6GAL2,
ST6GALNAC5, ST8SIA1, ST8SIA2, ST8SIA3, ST8SIA5, STAC, STAC2, STARD9, STK3, STK32B, STMN2, STRIP2, STX1B, STXBP5L, STXBP6, SULT4A1, SUSD4, SUSD5, SV2A, SV2B, SV2C, SVEP1, SYBU, SYCN, SYCP1,
SYMPK, SYN2, SYN3, SYNDIG1, SYNDIG1L, SYNE1, SYNGR3, SYNPR, SYPL2, SYT1, SYT10, SYT13, SYT14, SYT15, SYT17, SYT2, SYT3, SYT5, SYT6, TAC1, TAC3, TACC1, TACR1, TACR3, TAFA2,
TAFA4, TAFA5, TAL1, TAMALIN, TAS2R42, TAS2R7, TBC1D1, TBC1D30, TBR1, TBX2, TBX20, TBX21, TBX3, TBX4, TBX5, TBXA2R, TBXT, TCEAL5, TCF15, TCF21, TCF24, TDRD10, TEF, TEKT1, TEKT3,
TESC, TET1, TEX15, TFAP2B, TFAP2D, TG, THBS4, THEMIS, THPO, THRA, THY1, TINCR, TLCD3B, TLCD4-RWDD3, TLL1, TLR2, TLX1, TLX1NB, TLX2, TLX3, TMEFF2, TMEM108, TMEM121, TMEM121B, TMEM130,
TMEM132E, TMEM132E-DT, TMEM145, TMEM150C, TMEM151A, TMEM151B, TMEM163, TMEM170B, TMEM176A, TMEM176B, TMEM178A, TMEM196, TMEM200C, TMEM215, TMEM229A, TMEM233, TMEM235, TMEM26, TMEM266, TMEM59L, TMEM74B, TMEM8B, TMIE, TMOD1, TMOD2,
TMPRSS2, TNFRSF11A, TNFRSF13C, TNFRSF8, TNFRSF9, TNNT2, TOX2, TOX3, TP73, TPTEP1, TRABD2A, TRH, TRHDE, TRIL, TRIM36, TRIM67, TRIM71, TRPA1, TRPC3, TRPC4, TRPM2, TSHR, TSLP, TSPAN11, TSPEAR,
TTBK1, TTC28, TTC29, TTC39A, TTC9, TTC9B, TTLL6, TTLL9, TTPA, TTYH1, TUBB2B, TUBB4A, TULP1, TWIST1, UBE2QL1, UCHL1, UCN, UCN3, UCP1, UGT3A2, UGT8, ULBP1, UMODL1, UNC5C, UNC5D,
UPB1, USH1G, UTS2R, VASH2, VAT1L, VAV3, VAX1, VAX2, VCAN, VENTX, VGF, VGLL2, VIPR2, VMO1, VSTM2A, VSTM2B, VSTM4, VSX1, VSX2, VTCN1, VWA3B, VWA5B1, VWA5B2, VWC2, VWCE,
WDR86, WFDC1, WFDC10A, WFDC9, WIF1, WIPF3, WNK4, WNT1, WNT10B, WNT11, WNT2, WNT3, WNT3A, WNT6, WNT8B, WNT9B, WRAP73, WRN, WSCD1, WSCD2, WT1, WT1-AS, XKR4, XYLT1, YPEL2,
YPEL4, ZACN, ZAR1, ZBTB16, ZBTB8B, ZCCHC12, ZCCHC18, ZDHHC11, ZDHHC22, ZEB2, ZEB2-AS1, ZFHX2, ZFHX4, ZFR2, ZFYVE28, ZIC1, ZIC3, ZIC4, ZIC5, ZNF232, ZNF239, ZNF385B, ZNF518B, ZNF7, ZNF804A,
ZNF804B, ZNF853, ZPBP2, ZRANB2-AS1, ZSWIM5, ZYG11A
